# polyamine metabolic process

Organism: Macaca mulatta
Source: Gene Ontology annotations
Aspect: biological process
Evidence codes: IEA electronic annotation

The chemical reactions and pathways involving polyamines, any organic compound containing two or more amino groups.

Genes annotated directly: involved in, IEA (7):
A0A5F8AC01 ODC1 SAT1 SAT2 SATL1 SMS SRM

Further genes annotated to more specific terms (12):
METTL13, MTG1, DHPS, AOC1, OAZ1, AZIN1, LOC705256, SMOX, AMD1, OAZ2, AZIN2, A0A1D5QW44

Identifier: GO:0006595
Synonyms: polyamine metabolism
Parent terms: is a biogenic amine metabolic process
Child terms with annotated genes: polyamine biosynthetic process (14); polyamine catabolic process (3); spermine metabolic process (4); spermidine metabolic process (5); putrescine metabolic process (8); nor-spermidine metabolic process (1)
